Transcription factor: ZXDB (zinc finger X-linked duplicated B)
Species: Homo sapiens
Database: ChEA3 tissue library, skin
Content: genes co-expressed with the factor in samples of this tissue

Co-expressed genes (300):
PTP4A1, JAG1, ERRFI1, ARL8B, PCDHAC2, B3GNT5, MICAL2, GALNT3, TP63, TCEA1, GSK3B, CAMSAP2, CEBPG, MINDY2, CCNI, CDC50B, GCLC, ERN1, ZFP36L1, CERS6, ESRP1, LNX2, FZD6, DSG2, CPD,
VEGFA, MAPK6, RASSF6, CLDN12, RNF128, GADD45A, RANBP9, AREG, ERMP1, NCKAP1, RAD51AP2, ITGA6, TAS2R6P, RCOR1, EGFR, XPR1, EPB41L4B, MARK1, CDK8, FAR1, MEX3C, PTPN12, IQGAP1, SLC38A1, CDS1,
PHEX, WASL, PAX9, PTBP3, LAMC2, G3BP2, CMTM4, MBOAT2, YAP1, C22orf23, SNRNP48, CDCP1, LAMB3, YWHAG, UPP1, MAL2, RP11-666A8.11, TPD52, HIPK4, PROSER2, OSGIN2, MTSS1, SEPTIN2P1, CCNG2, BMAL2,
GFPT1, ADAM17, NDRG1, KLF5, MCL1, CELSR1, MTCO1P3, FAM91A1, PCDH8P1, OTUD4, CD2AP, SLITRK6, TAB3, KLF7, KDM1B, BAIAP2L1, XPOT, NLRP3P1, HBEGF, SLC38A2, PPP4R4, ATP5MC1P6, RP11-263C16.2, SPX, MET,
RPL37P4, ZNF337, ITGA3, WAC, PPTC7, FOXA2, AL022345.7, FLNB, PLXNA2, KLHL2, SPIRE1, RHOQP3, SCYL2, YWHAZ, USP43, SEL1L3, CORO2A, PLS1, LRRC8C, CRKL, NUS1, TMED2, KCMF1, RP5-862P8.2, FIZ1,
KIAA1671, MTPN, RHOQP2, MAP3K9, AMMECR1, BTG3, NKX2-8, AFF4, DUSP5, HSPA5, CDH1, USP12, CANX, RIOK3, RPL35AP35, ZNF185, RP1-206D15.5, ZNF664, STRN, PRKAB2, RP11-250H24.2, TMOD3, YES1, ASAP2, TSLP,
CSDE1, NRAS, CMAS, TAB2, CCDC6, RAB10, STAU1, CTD-2649C14.1, CNOT6, BHLHE40, FERMT1, FEM1B, KCNQ1, PITPNM3, PAWR, TNFRSF21, MYO5C, TGFA, AP1AR, RNF6, SLAIN2, JPH1, STK24, PKP2, MXD1,
UBE2H, IL1RAP, SERP1, SMCO2, EYA2, COL4A6, SYT7, FAM3C, PIP4K2C, RASSF9, EIF1AX, MAOA, MIB1, EMB, RAG1, PTPN11, DOK7, FOXA1, PTMAP1, KDM7A, MAP1LC3B, DOCK9, KLF3, DST, ANXA3,
F11R, SPOPL, NET1, CMIP, IL1A, IL33R, RAD23B, H3P36, TMEM61, PTPRK, OR2C3, BNC1, SLC30A1, PPP1R14C, SEMA3C, MAP7, RP13-279N23.2, SMG7, RAB6A, NIBAN1, TNFRSF10A, AFDN, GCC1, STT3B, AC093162.5,
KIF5B, RBBP8, TC2N, ARPP19, MAP2K1, TRIM25, SYBU, PPP2R2A, EFCAB14, TATDN1, BYSL, STK39, PAQR3, COL4A5, MATCAP2, ERICH2, TRIB3, IL18R1, PROSER1, MYO1B, SPINT2, NECTIN1, CDH26, MARCHF5, GPCPD1,
ODC1, ARL5B, E2F7, OSBPL8, IER3, PPP2CB, EDARADD, RP11-444J21.2, ENTPD3, FAM120A, CTC-498M16.3, SLC22A15, AHNAK2, CRYBG1, RIMOC1, TMEM123, PMEPA1, IPMK, TJP1, NUDT4, SLMAP, AC104650.1, SMIM13, GPBP1L1, PRKCI,
LAMA3, RNF145, CTAGE3P, MTND2P24, GTPBP2, TOP1, ASNS, NKX2-1, RASAL2, RP11-113K21.3, LRP11, MAST4, FBXO28, SERPINB5, NUB1, SMURF1, KHNYN, LPCAT2, IRF6, EREG, DLG1, RBM27, MAN2A1, LPAR5, EPCAM
